Organism: Homo sapiens
Source: TransmiR v3, literature

Activated microRNAs (4):
- hsa-mir-1274b: PMID 26315405
- hsa-mir-153-1: MCF10A;HEK-293T, ChIP, Luciferase reporter assay; PMID 29367761
- hsa-mir-21: bone marrow mesenchymal stem cells, Luciferase reporter assay; PMID 37481646
- hsa-mir-346: PMID 22002058

Repressed microRNAs (1):
- hsa-mir-34a: DLD-1, ChIP; PMID 36831485

Transcription factor: XBP1 (X-box binding protein 1)
